# myopathy

Organism: Homo sapiens
Source: Enrichr library OMIM Disease
Set type: genes associated with a disease
Resource: http://www.omim.org/downloads

Genes (44):
ACTA1, ATP2A1, BIN1, CAV3, CFL2, CFTD2, CNTN1, COL6A1, COL6A2, COL6A3, COL9A3, CPT2, CRYAB, DES, DNM2, DYSF, FHL1, FLNC, GNE, HNRNPA1, ISCU, ITGA7, LDB3, MATR3, MHB,
MTAP, MTM1, MTMR14, MYF6, MYH2, MYH7, MYOT, NEB, PGAM2, PNPLA2, PUS1, RYR1, TIA1, TNNT1, TPM2, TPM3, TTN, VCP, VMA21
